Gene set: ASCL1
Species: Homo sapiens
Database: Harmonizome dataset Pathway Commons Protein-Protein Interactions
Description: achaete-scute family bHLH transcription factor 1. This gene encodes a member of the basic helix-loop-helix (BHLH) family of transcription factors. The protein activates transcription by binding to the E box (5'-CANNTG-3'). Dimerization with other BHLH proteins is required for efficient DNA binding. This protein plays a role in the neuronal commitment and differentiation and in the generation of olfactory and autonomic neurons. Mutations in this gene may contribute to the congenital central hypoventilation syndrome (CCHS) phenotype in rare cases. [provided by RefSeq, Jul 2008] (NCBI Entrez Gene Database, 429)
Link: http://www.ncbi.nlm.nih.gov/gene/429
Set type: interacting protein
Association: protein-protein associations from low-throughput or high-throughput protein-protein interaction data
Measurement: association by data aggregation

Genes (9):
BMP2, EP300, MEF2A, MEF2C, MEF2D, NEUROG2, TCF3, TCF4, UBQLN1
